microRNA set: negative regulation of adenylate cyclase-activating adrenergic receptor signaling pathway involved in heart process (GO:0140199)
Species: Mus musculus
Database: miEAA, GO Annotations indirect mature

microRNAs (4):
mmu-miR-301b-3p, mmu-miR-30e-5p, mmu-miR-34b-5p, mmu-miR-340-5p
